Organism: Homo sapiens
Source: Probes & Drugs

Targets (4):
- ACHE (acetylcholinesterase (Yt blood group)): inhibitor; biochemical pActivity 7.77; cellular pActivity 7.54; drug target
- ALOX5 (arachidonate 5-lipoxygenase): inhibitor
- AMY2: inhibitor
- BCHE (butyrylcholinesterase): biochemical pActivity 4.25

Compound: HUPERZINE A
